Disease: toxocariasis
Species: Homo sapiens
Database: Alliance of Genome Resources disease annotations
Description: A parasitic helminthiasis infectious disease that involves zoonotic infection of humans by the larvae of Toxocara canis or Toxocara cati. The larvae invade multiple tissues like liver, heart, lungs, brain, muscle and eyes causing various symptoms including fever, anorexia, weight loss, cough, wheezing, rashes, hepatosplenomegaly, hypereosinophilia and ophthalmologic lesions.
Identifier: DOID:9790
Synonyms: infection by toxascaris; toxocara infection; toxocariases; visceral larva migrans; visceral larva migrans syndrome
Parent terms: is a heart disease; is a liver disease; is a eye disease; is a muscle tissue disease; is a lung disease; is a Ascaridida Infections; is a Larva Migrans; is a Animal Helminthiasis; is a brain disease
Evidence codes: IEP expression pattern

Associated genes (1):
- IL4 (interleukin 4): marker, IEP PMID:26732352
